Compound: PD230315
Species: Homo sapiens
Database: Probes & Drugs

Targets (8):
- ALDH1A1 (aldehyde dehydrogenase 1 family member A1): biochemical pActivity 4.5
- AMPC: biochemical pActivity 4.45
- CASP1 (caspase 1): biochemical pActivity 4.6
- CASP7 (caspase 7): biochemical pActivity 4.8
- HPGD (15-hydroxyprostaglandin dehydrogenase): biochemical pActivity 4.55
- KDM4E (lysine demethylase 4E): biochemical pActivity 4.4
- KMT2A (lysine methyltransferase 2A): biochemical pActivity 4.4
- MEN1 (menin 1): biochemical pActivity 4.4
